Disease: amelogenesis imperfecta type 1B
Species: Mus musculus
Database: Rat Genome Database disease ontology annotations
Description: An amelogenesis imperfecta that has material basis in heterozygous mutation in the enamelin gene (ENAM) on chromosome 4q13.
Identifier: DOID:0110052
Synonyms: AI1B; AIH2; amelogenesis imperfecta type IB; hereditary localized enamel hypoplasia; hypoplastic local amelogenesis imperfecta, autosomal dominant
Parent terms: is a autosomal dominant disease; is a amelogenesis imperfecta
Evidence codes: IAGP association of genotype and phenotype; ISO sequence orthology

Genes annotated directly (1):
- Enam (enamelin): IAGP from MouseDO; ISO from CTD; ISO from OMIM; 2 more
